Gene set: Infantile-onset mesial temporal lobe epilepsy with severe cognitive regression ORPHA:391316
Species: Homo sapiens
Database: Enrichr library Orphanet Augmented 2021
Set type: genes associated with a disease
Resource: http://www.orphadata.org/

Genes (101):
- ABCA2 (ATP binding cassette subfamily A member 2)
- ABHD17A (abhydrolase domain containing 17A, depalmitoylase)
- ACAP3 (ArfGAP with coiled-coil, ankyrin repeat and PH domains 3)
- ANKRD13D (ankyrin repeat domain 13D)
- ANO8 (anoctamin 8)
- ARHGEF1 (Rho guanine nucleotide exchange factor 1)
- ATG2A (autophagy related 2A)
- BICRA (BRD4 interacting chromatin remodeling complex associated protein)
- BRF1 (BRF1 general transcription factor IIIB subunit)
- BTBD2 (BTB domain containing 2)
- CAMTA2 (calmodulin binding transcription activator 2)
- CAPN10 (calpain 10)
- CIC (capicua transcriptional repressor)
- CLASRP (CLK4 associating serine/arginine rich protein)
- CLCN7 (Cl-/H+ antiporter 7)
- CROCC (ciliary rootlet coiled-coil, rootletin)
- CRTC1 (CREB regulated transcription coactivator 1)
- CSNK1G2 (casein kinase 1 gamma 2)
- DENND4B (DENN domain containing 4B)
- DGKQ (diacylglycerol kinase theta)
- DGKZ (diacylglycerol kinase zeta)
- ENGASE (endo-beta-N-acetylglucosaminidase)
- FAM193B (family with sequence similarity 193 member B)
- FBRS (fibrosin)
- FBRSL1 (fibrosin like 1)
- FHIP2B (FHF complex subunit HOOK interacting protein 2B)
- FLYWCH1 (FLYWCH-type zinc finger 1)
- FZR1 (fizzy and cell division cycle 20 related 1)
- GAK (cyclin G associated kinase)
- GIGYF1 (GRB10 interacting GYF protein 1)
- GLI4 (GLI family zinc finger 4)
- GRK2 (G protein-coupled receptor kinase 2)
- HDAC10 (histone deacetylase 10)
- HEXD (hexosaminidase D)
- KDM4B (lysine demethylase 4B)
- KIFC2 (kinesin family member C2)
- KMT2B (lysine methyltransferase 2B)
- LENG8 (leukocyte receptor cluster member 8)
- LRCH4 (leucine rich repeats and calponin homology domain containing 4)
- MAN2C1 (mannosidase alpha class 2C member 1)
- MAP2K7 (mitogen-activated protein kinase kinase 7)
- MAP3K10 (mitogen-activated protein kinase kinase kinase 10)
- MAP3K11 (mitogen-activated protein kinase kinase kinase 11)
- MAPK8IP3 (mitogen-activated protein kinase 8 interacting protein 3)
- MARK2 (microtubule affinity regulating kinase 2)
- MAU2 (MAU2 sister chromatid cohesion factor)
- MBD6 (methyl-CpG binding domain protein 6)
- MED25 (mediator complex subunit 25)
- MGRN1 (mahogunin ring finger 1)
- MIB2 (MIB E3 ubiquitin protein ligase 2)
- MINK1 (misshapen like kinase 1)
- MLLT6 (MLLT6, PHD finger containing)
- MNT (MAX network transcriptional repressor)
- MROH1 (maestro heat like repeat family member 1)
- MYO9B (myosin IXB)
- NISCH (nischarin)
- OGFR (opioid growth factor receptor)
- PACS2 (phosphofurin acidic cluster sorting protein 2)
- PKD1 (polycystin 1, transient receptor potential channel interacting)
- PLA2G6 (phospholipase A2 group VI)
- PLEKHM2 (pleckstrin homology and RUN domain containing M2)
- PNPLA6 (patatin like domain 6, lysophospholipase)
- PPP1R12C (protein phosphatase 1 regulatory subunit 12C)
- PPP1R9B (protein phosphatase 1 regulatory subunit 9B)
- PPP6R2 (protein phosphatase 6 regulatory subunit 2)
- PRR12 (proline rich 12)
- REXO1 (RNA exonuclease 1 homolog)
- RFX1 (regulatory factor X1)
- RNF44 (ring finger protein 44)
- SAP25 (Sin3A associated protein 25)
- SBF1 (SET binding factor 1)
- SETD1B (SET domain containing 1B, histone lysine methyltransferase)
- SGSM2 (small G protein signaling modulator 2)
- SH2B1 (SH2B adaptor protein 1)
- SH3GLB2 (SH3 domain containing GRB2 like, endophilin B2)
- SIN3B (SIN3 transcription regulator family member B)
- SLC12A9 (solute carrier family 12 member 9)
- SNRNP70 (small nuclear ribonucleoprotein U1 subunit 70)
- SPPL2B (signal peptide peptidase like 2B)
- SUN2 (Sad1 and UNC84 domain containing 2)
- TBC1D10B (TBC1 domain family member 10B)
- TBC1D17 (TBC1 domain family member 17)
- TECPR1 (tectonin beta-propeller repeat containing 1)
- TMEM259 (transmembrane protein 259)
- TNK2 (tyrosine kinase non receptor 2)
- TNRC18 (trinucleotide repeat containing 18)
- TSC22D4 (TSC22 domain family member 4)
- TUBGCP6 (tubulin gamma complex component 6)
- ULK1 (unc-51 like autophagy activating kinase 1)
- USF2 (upstream transcription factor 2, c-fos interacting)
- USP20 (ubiquitin specific peptidase 20)
- VPS9D1 (VPS9 domain containing 1)
- WASH2P (WASP family homolog 2, pseudogene)
- WASH6P (WASP family homolog 6, pseudogene)
- WDTC1 (WD and tetratricopeptide repeats 1)
- ZFTRAF1 (zinc finger TRAF-type and ring finger containing 1)
- ZMIZ2 (zinc finger MIZ-type containing 2)
- ZNF276 (zinc finger protein 276)
- ZNF316 (zinc finger protein 316)
- ZNF865 (zinc finger protein 865)
- ZSWIM8 (zinc finger SWIM-type containing 8)
